# Developmental Cataract MP:0031345

Organism: Mus musculus
Source: Enrichr library MGI Mammalian Phenotype Level 4 2024
Set type: genes associated with a phenotype
Resource: http://www.informatics.jax.org/

Genes (9):
Ehd1, Mip, Lss, Ercc2, Pax6, Zic3, Foxe3, Crygc, Cryba1
